GO term: response to oxygen levels
Species: Mus musculus
Database: Gene Ontology annotations
Description: Any process that results in a change in state or activity of a cell or an organism (in terms of movement, secretion, enzyme production, gene expression, etc.) as a result of a stimulus reflecting the presence, absence, or concentration of oxygen.
Identifier: GO:0070482
Parent terms: is a response to abiotic stimulus
Child terms with annotated genes: detection of oxygen (3); response to decreased oxygen levels (358); response to increased oxygen levels (28); cellular response to oxygen levels (190)
Aspect: biological process
Further genes annotated only to more specific terms: 370
Evidence codes: IBA biological aspect of ancestor; IDA direct assay; IEA electronic annotation; IMP mutant phenotype

Genes annotated directly (53):
- Mir208a (microRNA 208a): acts upstream of or within, IDA PMID:19188439
- Mir16-1 (microRNA 16-1): acts upstream of or within, IDA PMID:18723672; IDA PMID:19188439
- Mirlet7d (microRNA let7d): acts upstream of or within, IDA PMID:18723672
- Gucy1a2 (guanylate cyclase 1, soluble, alpha 2): involved in, IBA
- Mirlet7g (microRNA let7g): acts upstream of or within, IDA PMID:18723672
- Mir223 (microRNA 223): acts upstream of or within, IDA PMID:18723672
- Mir126a (microRNA 126a): acts upstream of or within, IDA PMID:19188439
- Mir365-1 (microRNA 365-1): acts upstream of or within, IDA PMID:18723672
- Mir34a (microRNA 34a): acts upstream of or within, IDA PMID:18723672
- Mir221 (microRNA 221): acts upstream of or within, IDA PMID:18723672
- Mir15b (microRNA 15b): acts upstream of or within, IDA PMID:18723672
- Mir155 (microRNA 155): acts upstream of or within, IDA PMID:18723672
- Mir199a-2 (microRNA 199a-2): acts upstream of or within, IDA PMID:18723672
- Dpm1 (dolichyl-phosphate mannosyltransferase subunit 1, catalytic): acts upstream of or within, IDA PMID:24936167
- Mir10a (microRNA 10a): acts upstream of or within, IDA PMID:18723672
- Mir107 (microRNA 107): acts upstream of or within, IDA PMID:18723672
- Mir127 (microRNA 127): acts upstream of or within, IDA PMID:18723672
- Mir10b (microRNA 10b): acts upstream of or within, IDA PMID:18723672
- Mir133a-2 (microRNA 133a-2): acts upstream of or within, IDA PMID:19188439
- Mir214 (microRNA 214): acts upstream of or within, IDA PMID:18723672
- Mir497 (microRNA 497): acts upstream of or within, IDA PMID:18723672
- Mirlet7b (microRNA let7b): acts upstream of or within, IDA PMID:18723672
- Mir762 (microRNA 762): acts upstream of or within, IDA PMID:18723672 | involved in, IEA
- Mir133b (microRNA 133b): acts upstream of or within, IDA PMID:19188439
- Mir30d (microRNA 30d): acts upstream of or within, IDA PMID:19188439
- Mir222 (microRNA 222): acts upstream of or within, IDA PMID:18723672
- Sod2 (superoxide dismutase 2, mitochondrial): involved in, IEA
- Abcc9 (ATP-binding cassette, sub-family C member 9): acts upstream of or within, IMP PMID:24936167
- Mir30b (microRNA 30b): acts upstream of or within, IDA PMID:19188439
- Mir705 (microRNA 705): acts upstream of or within, IDA PMID:18723672
- Mir199a-1 (microRNA 199a-1): acts upstream of or within, IDA PMID:18723672
- Mir103-1 (microRNA 103-1): acts upstream of or within, IDA PMID:18723672
- Mir365-2 (microRNA 365-2): acts upstream of or within, IDA PMID:18723672
- Gucy1b1 (guanylate cyclase 1, soluble, beta 1): involved in, IBA
- Gucy1a1 (guanylate cyclase 1, soluble, alpha 1): involved in, IBA
- Mir335 (microRNA 335): acts upstream of or within, IDA PMID:18723672; IDA PMID:19188439
- Mir30e (microRNA 30e): acts upstream of or within, IDA PMID:19188439
- Mir140 (microRNA 140): acts upstream of or within, IDA PMID:18723672
- Mir379 (microRNA 379): acts upstream of or within, IDA PMID:18723672
- Mir146b (microRNA 146b): acts upstream of or within, IDA PMID:18723672
- Nppb (natriuretic peptide type B): involved in, IDA PMID:33245046
- Mir92b (microRNA 92b): acts upstream of or within, IDA PMID:18723672
- Mir21a (microRNA 21a): acts upstream of or within, IDA PMID:18723672
- Mir483 (microRNA 483): acts upstream of or within, IDA PMID:18723672
- Mir26b (microRNA 26b): acts upstream of or within, IDA PMID:18723672
- Mir15a (microRNA 15a): acts upstream of or within, IDA PMID:19188439
- Mir574 (microRNA 574): acts upstream of or within, IDA PMID:18723672
- Mirlet7e (microRNA let7e): acts upstream of or within, IDA PMID:18723672
- Mir133a-1 (microRNA 133a-1): acts upstream of or within, IDA PMID:19188439
- Mir16-2 (microRNA 16-2): acts upstream of or within, IDA PMID:18723672; IDA PMID:19188439
- Mir146 (microRNA 146): acts upstream of or within, IDA PMID:18723672
- Mir132 (microRNA 132): acts upstream of or within, IDA PMID:18723672
- Mir711 (microRNA 711): acts upstream of or within, IDA PMID:18723672
